# ascending aorta morphogenesis

Organism: Gallus gallus
Source: Gene Ontology annotations
Aspect: biological process
Evidence codes: IEA electronic annotation

The process in which the anatomical structures of the ascending aorta are generated and organized. The ascending aorta is the portion of the aorta in a two-pass circulatory system that lies between the heart and the arch of aorta. In a two-pass circulatory system blood passes twice through the heart to supply the body once.

Genes annotated directly (3):
- TGFB2 (transforming growth factor beta 2): involved in, IEA
- HES1 (hes family bHLH transcription factor 1): involved in, IEA
- A0A8V0XY91: involved in, IEA

Identifier: GO:0035910
Parent terms: is a anatomical structure morphogenesis; part of ascending aorta development; part of aorta morphogenesis
